Organism: Homo sapiens
Source: Harmonizome dataset GO Biological Process Annotations 2023
Set type: biological process
Association: gene-biological process associations from curated gene annotations
Measurement: association by literature curation

Genes (111):
ADCY3, BBS4, BEST2, C5AR1, CALHM3, CD36, DRD2, GFY, GNAS, ITPR3, MKKS, NXNL2, OBP2A, OBP2B, OMP, OR10A3, OR10A5, OR10J1, OR10J5, OR1C1, OR1D2, OR1D5, OR1E1, OR1E2, OR1Q1,
OR2D2, OR2M4, OR2S2, OR3A2, OR3A4P, OR4D1, OR51B4, OR51B5, OR51B6, OR51I1, OR51I2, OR51J1, OR51M1, OR51V1, OR52A1, OR52A5, OR52D1, OR5AC2, OR5AK2, OR5AK3P, OR5AL1, OR5AN1, OR5AP2, OR5B12, OR5B17,
OR5B2, OR5B21, OR5B3, OR5D13, OR5D14, OR5D16, OR5D18, OR5D3, OR5F1, OR5I1, OR5L1, OR5L2, OR5M1, OR5M10, OR5M11, OR5M3, OR5M8, OR5M9, OR5T1, OR5T2, OR5T3, OR6A2, OR6C2, OR6C3, OR7A5,
OR8A1, OR8B12, OR8B2, OR8B3, OR8B4, OR8B8, OR8D1, OR8D2, OR8D4, OR8G1, OR8G2P, OR8G3, OR8G5, OR8H1, OR8H2, OR8H3, OR8I2, OR8J1, OR8J2, OR8J3, OR8K1, OR8K3, OR8K5, OR8U1, OR8U3,
OR8U8, OR8U9, OR9G4, OR9I1, OR9Q1, OR9Q2, SLC24A4, SYT10, TAAR3P, UBR3, UGT2A1

Gene list: sensory perception of chemical stimulus
The series of events required for an organism to receive a sensory chemical stimulus, convert it to a molecular signal, and recognize and characterize the signal. This is a neurological process. (Gene Ontology, GO_0007606)
Link: http://amigo.geneontology.org/amigo/term/GO_0007606
